# Duplication of phalanx of hallux

Organism: Homo sapiens
Source: Human Phenotype Ontology gene annotations

Partial or complete duplication of one or more phalanx of big toe.

Genes with this phenotype in their diseases (9):
- GeneID:105804841: polydactyly of a triphalangeal thumb (OMIM:174500, frequent)
- KIF7 (kinesin family member 7): acrocallosal syndrome (OMIM:200990, very frequent)
- NIPBL (NIPBL cohesin loading factor): Cornelia de Lange syndrome 1 (OMIM:122470, 1/8)
- HYLS1 (HYLS1 centriolar and ciliogenesis associated): hydrolethalus syndrome 1 (OMIM:236680)
- C2CD3 (C2 domain containing 3 centriole elongation regulator): Orofaciodigital syndrome type 14 (ORPHA:434179, frequent)
- KIAA0753 (KIAA0753): orofaciodigital syndrome XV (OMIM:617127, 1/1)
- EP300 (EP300 lysine acetyltransferase): Rubinstein-Taybi syndrome due to CREBBP mutations (OMIM:180849)
- ACTB (actin beta): Baraitser-Winter syndrome 1 (OMIM:243310, occasional)
- CREBBP (CREB binding lysine acetyltransferase): Rubinstein-Taybi syndrome due to CREBBP mutations (OMIM:180849)

Further genes annotated to more specific terms (6):
- NEK1 (NIMA related kinase 1)
- FGFR3 (fibroblast growth factor receptor 3)
- CANT1 (calcium activated nucleotidase 1)
- TWIST1 (twist family bHLH transcription factor 1)
- RAB23 (RAB23, member RAS oncogene family)
- FGFR2 (fibroblast growth factor receptor 2)

Identifier: HP:0010066
Synonyms: Duplicated hallux; Duplication of big toe bone; Duplication of great toes; Duplication of phalanx of big toe; Hallucal duplication
Parent terms: is a Abnormal hallux phalanx morphology; is a Duplication of phalanx of toe
Child terms with annotated genes: Duplication of the distal phalanx of the hallux (4); Duplication of the proximal phalanx of the hallux (1); Complete duplication of hallux phalanx (1); Partial duplication of the phalanges of the hallux (2)
